# CNOT3 (CCR4-NOT transcription complex subunit 3)

Organism: Homo sapiens
Source: TransmiR v3, ChIP-seq

Level 1: binding at a predicted promoter (249):
hsa-mir-4767, hsa-mir-1843, hsa-mir-3920, hsa-mir-5584, hsa-mir-4800, hsa-mir-6131, hsa-mir-6751, hsa-mir-606, hsa-mir-3665, hsa-mir-4292, hsa-mir-101-1, hsa-mir-6083, hsa-mir-9899, hsa-mir-548ak, hsa-mir-3610, hsa-mir-617, hsa-mir-605, hsa-mir-5692c-2, hsa-let-7b, hsa-mir-663a, hsa-mir-5002, hsa-mir-548f-3, hsa-mir-8058, hsa-mir-7112, hsa-mir-8057,
hsa-let-7i, hsa-mir-1243, hsa-mir-4677, hsa-mir-568, hsa-mir-4458, hsa-mir-378i, hsa-mir-3919, hsa-mir-6724-4, hsa-mir-12115, hsa-mir-3613, hsa-mir-1284, hsa-mir-4750, hsa-mir-579, hsa-mir-6796, hsa-mir-586, hsa-mir-6505, hsa-mir-563, hsa-mir-8078, hsa-mir-548f-5, hsa-mir-15a, hsa-mir-10397, hsa-mir-9-3, hsa-mir-12127, hsa-mir-7845, hsa-mir-8089,
hsa-mir-1976, hsa-mir-1302-9, hsa-mir-1302-10, hsa-mir-3180-4, hsa-mir-1272, hsa-mir-1256, hsa-mir-7-2, hsa-mir-6724-2, hsa-mir-6719, hsa-mir-6803, hsa-mir-3180-5, hsa-mir-4678, hsa-mir-639, hsa-mir-548e, hsa-mir-5194, hsa-mir-33b, hsa-mir-6802, hsa-mir-6132, hsa-mir-6825, hsa-mir-4446, hsa-mir-7846, hsa-mir-607, hsa-mir-6743, hsa-mir-5582, hsa-mir-4672,
hsa-mir-4642, hsa-mir-3975, hsa-mir-548t, hsa-mir-3913-2, hsa-mir-943, hsa-mir-6089-1, hsa-mir-1912, hsa-mir-4737, hsa-mir-23a, hsa-mir-6837, hsa-mir-6077, hsa-mir-3183, hsa-mir-4325, hsa-mir-3943, hsa-mir-4681, hsa-mir-301b, hsa-mir-6516, hsa-mir-4436b-1, hsa-mir-5696, hsa-mir-764, hsa-mir-944, hsa-mir-4666a, hsa-mir-4762, hsa-mir-1184-2, hsa-mir-7976,
hsa-mir-12119, hsa-mir-4794, hsa-mir-6886, hsa-mir-153-1, hsa-mir-769, hsa-mir-4796, hsa-mir-1911, hsa-mir-124-2, hsa-mir-564, hsa-mir-3671, hsa-mir-197, hsa-mir-6511a-2, hsa-mir-613, hsa-mir-7973-2, hsa-mir-5191, hsa-mir-27a, hsa-mir-5682, hsa-mir-23b, hsa-mir-24-2, hsa-mir-6770-2, hsa-mir-1301, hsa-mir-10392, hsa-mir-7706, hsa-mir-505, hsa-mir-15b,
hsa-mir-6754, hsa-mir-12132, hsa-mir-24-1, hsa-mir-6757, hsa-mir-9903, hsa-mir-6515, hsa-mir-128-2, hsa-mir-1234, hsa-mir-503, hsa-mir-9851, hsa-mir-16-1, hsa-mir-8082, hsa-mir-12129, hsa-mir-32, hsa-mir-4720, hsa-mir-5691, hsa-mir-3915, hsa-mir-5004, hsa-mir-6879, hsa-mir-4757, hsa-mir-4804, hsa-mir-10395, hsa-mir-1285-2, hsa-mir-5094, hsa-mir-190a,
hsa-mir-4442, hsa-mir-1180, hsa-mir-3180-1, hsa-mir-6880, hsa-mir-612, hsa-mir-4267, hsa-mir-1231, hsa-mir-1302-2, hsa-mir-3170, hsa-mir-3064, hsa-mir-12125, hsa-mir-1207, hsa-mir-4477a, hsa-mir-1271, hsa-mir-1264, hsa-mir-448, hsa-mir-5787, hsa-mir-760, hsa-mir-204, hsa-mir-6777, hsa-mir-4665, hsa-mir-644a, hsa-mir-9986, hsa-mir-3182, hsa-mir-16-2,
hsa-mir-5047, hsa-mir-1179, hsa-mir-6748, hsa-mir-12136, hsa-mir-4763, hsa-mir-1296, hsa-mir-6804, hsa-mir-3180-2, hsa-mir-4746, hsa-mir-3200, hsa-mir-9898, hsa-mir-10396b, hsa-mir-8065, hsa-mir-3180-3, hsa-mir-6798, hsa-mir-3605, hsa-mir-130b, hsa-mir-6805, hsa-mir-10522, hsa-mir-1255b-2, hsa-mir-12133, hsa-mir-424, hsa-mir-3134, hsa-mir-5188, hsa-mir-31,
hsa-mir-6090, hsa-mir-3619, hsa-mir-5688, hsa-mir-12122, hsa-let-7a-3, hsa-mir-6814, hsa-mir-6829, hsa-mir-4322, hsa-mir-1249, hsa-mir-618, hsa-mir-548am, hsa-mir-4787, hsa-mir-27b, hsa-mir-4680, hsa-mir-320b-1, hsa-mir-1206, hsa-mir-10396a, hsa-mir-6755, hsa-mir-4797, hsa-mir-5703, hsa-mir-1205, hsa-mir-1184-1, hsa-mir-4753, hsa-mir-3678, hsa-mir-6129,
hsa-mir-129-1, hsa-mir-6724-3, hsa-mir-6859-2, hsa-mir-5693, hsa-mir-5680, hsa-mir-4667, hsa-mir-3921, hsa-mir-4486, hsa-mir-6081, hsa-mir-4477b, hsa-mir-7703, hsa-mir-5009, hsa-mir-4697, hsa-mir-1298, hsa-mir-10523, hsa-mir-1288, hsa-mir-3143, hsa-mir-4515, hsa-mir-3648-2, hsa-mir-4660, hsa-mir-3913-1, hsa-mir-1225, hsa-mir-1302-3, hsa-mir-3197

Level 2: binding at a promoter supported by high-throughput data (438):
hsa-let-7a-1 hsa-let-7d hsa-let-7e hsa-let-7f-1 hsa-let-7g hsa-mir-101-2 hsa-mir-103a-2 hsa-mir-107 hsa-mir-10b hsa-mir-1178 hsa-mir-1181 hsa-mir-1182 hsa-mir-1183 hsa-mir-1203 hsa-mir-1204 hsa-mir-1226 hsa-mir-1227 hsa-mir-1236 hsa-mir-1237 hsa-mir-1238 hsa-mir-1255a hsa-mir-125a hsa-mir-1266 hsa-mir-1273d hsa-mir-1273f
hsa-mir-1273g hsa-mir-1276 hsa-mir-1278 hsa-mir-1285-1 hsa-mir-1289-1 hsa-mir-1290 hsa-mir-1292 hsa-mir-1293 hsa-mir-1294 hsa-mir-1302-11 hsa-mir-1302-4 hsa-mir-1306 hsa-mir-1322 hsa-mir-1343 hsa-mir-140 hsa-mir-147b hsa-mir-148a hsa-mir-151a hsa-mir-152 hsa-mir-1537 hsa-mir-1539 hsa-mir-155 hsa-mir-17 hsa-mir-1825 hsa-mir-185
hsa-mir-188 hsa-mir-18a hsa-mir-1910 hsa-mir-1913 hsa-mir-196a-1 hsa-mir-198 hsa-mir-19a hsa-mir-19b-1 hsa-mir-20a hsa-mir-210 hsa-mir-2110 hsa-mir-22 hsa-mir-224 hsa-mir-2276 hsa-mir-2278 hsa-mir-2355 hsa-mir-23c hsa-mir-2467 hsa-mir-28 hsa-mir-2909 hsa-mir-29b-2 hsa-mir-29c hsa-mir-30b hsa-mir-30c-1 hsa-mir-30d
hsa-mir-30e hsa-mir-3115 hsa-mir-3116-1 hsa-mir-3120 hsa-mir-3121 hsa-mir-3122 hsa-mir-3125 hsa-mir-3127 hsa-mir-3128 hsa-mir-3133 hsa-mir-3135a hsa-mir-3137 hsa-mir-3138 hsa-mir-3150a hsa-mir-3151 hsa-mir-3153 hsa-mir-3155a hsa-mir-3158-1 hsa-mir-3162 hsa-mir-3163 hsa-mir-3164 hsa-mir-3173 hsa-mir-3177 hsa-mir-3179-1 hsa-mir-3179-4
hsa-mir-3181 hsa-mir-3192 hsa-mir-3193 hsa-mir-3194 hsa-mir-3198-1 hsa-mir-3199-2 hsa-mir-320a hsa-mir-339 hsa-mir-345 hsa-mir-3609 hsa-mir-3611 hsa-mir-3614 hsa-mir-3615 hsa-mir-3618 hsa-mir-362 hsa-mir-3620 hsa-mir-3646 hsa-mir-3651 hsa-mir-3652 hsa-mir-3653 hsa-mir-3654 hsa-mir-3657 hsa-mir-3658 hsa-mir-3662 hsa-mir-3677
hsa-mir-3680-1 hsa-mir-3680-2 hsa-mir-3682 hsa-mir-3691 hsa-mir-378d-2 hsa-mir-378e hsa-mir-378g hsa-mir-3907 hsa-mir-3909 hsa-mir-3912 hsa-mir-3922 hsa-mir-3936 hsa-mir-3941 hsa-mir-3942 hsa-mir-3973 hsa-mir-3978 hsa-mir-4257 hsa-mir-4263 hsa-mir-4281 hsa-mir-4285 hsa-mir-4295 hsa-mir-4306 hsa-mir-4315-1 hsa-mir-4315-2 hsa-mir-4320
hsa-mir-4323 hsa-mir-4326 hsa-mir-4424 hsa-mir-4427 hsa-mir-4434 hsa-mir-4438 hsa-mir-4439 hsa-mir-4440 hsa-mir-4441 hsa-mir-4444-1 hsa-mir-4449 hsa-mir-4452 hsa-mir-4467 hsa-mir-4469 hsa-mir-4470 hsa-mir-4482 hsa-mir-4485 hsa-mir-4498 hsa-mir-4499 hsa-mir-4503 hsa-mir-4504 hsa-mir-4511 hsa-mir-4512 hsa-mir-4519 hsa-mir-452
hsa-mir-4523 hsa-mir-4534 hsa-mir-4632 hsa-mir-4633 hsa-mir-4634 hsa-mir-4637 hsa-mir-4639 hsa-mir-4644 hsa-mir-4647 hsa-mir-4651 hsa-mir-4653 hsa-mir-4654 hsa-mir-4655 hsa-mir-4657 hsa-mir-4658 hsa-mir-4659a hsa-mir-4668 hsa-mir-4671 hsa-mir-4676 hsa-mir-4685 hsa-mir-4687 hsa-mir-4688 hsa-mir-4695 hsa-mir-4698 hsa-mir-4700
hsa-mir-4706 hsa-mir-4707 hsa-mir-4709 hsa-mir-4723 hsa-mir-4724 hsa-mir-4728 hsa-mir-4729 hsa-mir-4730 hsa-mir-4733 hsa-mir-4738 hsa-mir-4742 hsa-mir-4744 hsa-mir-4748 hsa-mir-4749 hsa-mir-4755 hsa-mir-4761 hsa-mir-4768 hsa-mir-4771-2 hsa-mir-4774 hsa-mir-4775 hsa-mir-4777 hsa-mir-4779 hsa-mir-4782 hsa-mir-4786 hsa-mir-4799
hsa-mir-484 hsa-mir-491 hsa-mir-4999 hsa-mir-499a hsa-mir-5000 hsa-mir-5001 hsa-mir-5003 hsa-mir-5006 hsa-mir-500a hsa-mir-500b hsa-mir-501 hsa-mir-5010 hsa-mir-502 hsa-mir-5089 hsa-mir-5090 hsa-mir-5091 hsa-mir-5092 hsa-mir-5095 hsa-mir-5096 hsa-mir-532 hsa-mir-548a-3 hsa-mir-548aa-2 hsa-mir-548ac hsa-mir-548ar hsa-mir-548as
hsa-mir-548at hsa-mir-548aw hsa-mir-548ax hsa-mir-548b hsa-mir-548bb hsa-mir-548j hsa-mir-548k hsa-mir-548n hsa-mir-548o-2 hsa-mir-548s hsa-mir-550a-1 hsa-mir-550a-2 hsa-mir-550a-3 hsa-mir-554 hsa-mir-555 hsa-mir-556 hsa-mir-558 hsa-mir-5585 hsa-mir-5586 hsa-mir-562 hsa-mir-566 hsa-mir-567 hsa-mir-5690 hsa-mir-5695 hsa-mir-5706
hsa-mir-574 hsa-mir-576 hsa-mir-577 hsa-mir-578 hsa-mir-583 hsa-mir-589 hsa-mir-590 hsa-mir-591 hsa-mir-592 hsa-mir-593 hsa-mir-597 hsa-mir-600 hsa-mir-601 hsa-mir-6070 hsa-mir-6079 hsa-mir-608 hsa-mir-6084 hsa-mir-6086 hsa-mir-609 hsa-mir-6124 hsa-mir-6125 hsa-mir-614 hsa-mir-616 hsa-mir-619 hsa-mir-620
hsa-mir-621 hsa-mir-623 hsa-mir-624 hsa-mir-628 hsa-mir-630 hsa-mir-634 hsa-mir-635 hsa-mir-637 hsa-mir-638 hsa-mir-640 hsa-mir-641 hsa-mir-648 hsa-mir-6502 hsa-mir-6506 hsa-mir-6508 hsa-mir-6509 hsa-mir-6511a-1 hsa-mir-6511b-1 hsa-mir-6512 hsa-mir-6513 hsa-mir-6514 hsa-mir-652 hsa-mir-658 hsa-mir-659 hsa-mir-660
hsa-mir-664a hsa-mir-664b hsa-mir-671 hsa-mir-6717 hsa-mir-6732 hsa-mir-6734 hsa-mir-6735 hsa-mir-6736 hsa-mir-6738 hsa-mir-6739 hsa-mir-6740 hsa-mir-6741 hsa-mir-6742 hsa-mir-6746 hsa-mir-6758 hsa-mir-6759 hsa-mir-6761 hsa-mir-6762 hsa-mir-6766 hsa-mir-6769a hsa-mir-6770-1 hsa-mir-6770-3 hsa-mir-6774 hsa-mir-6775 hsa-mir-6778
hsa-mir-6780a hsa-mir-6781 hsa-mir-6783 hsa-mir-6789 hsa-mir-6793 hsa-mir-6797 hsa-mir-6799 hsa-mir-6800 hsa-mir-6801 hsa-mir-6806 hsa-mir-6807 hsa-mir-6810 hsa-mir-6811 hsa-mir-6812 hsa-mir-6818 hsa-mir-6820 hsa-mir-6822 hsa-mir-6828 hsa-mir-6830 hsa-mir-6831 hsa-mir-6832 hsa-mir-6836 hsa-mir-6838 hsa-mir-6840 hsa-mir-6842
hsa-mir-6844 hsa-mir-6845 hsa-mir-6848 hsa-mir-6849 hsa-mir-6851 hsa-mir-6852 hsa-mir-6853 hsa-mir-6855 hsa-mir-6856 hsa-mir-6858 hsa-mir-6859-1 hsa-mir-6859-3 hsa-mir-6861 hsa-mir-6862-2 hsa-mir-6864 hsa-mir-6865 hsa-mir-6866 hsa-mir-6867 hsa-mir-6868 hsa-mir-6869 hsa-mir-6870 hsa-mir-6871 hsa-mir-6874 hsa-mir-6876 hsa-mir-6881
hsa-mir-6888 hsa-mir-6892 hsa-mir-6893 hsa-mir-7-1 hsa-mir-7106 hsa-mir-7107 hsa-mir-711 hsa-mir-7110 hsa-mir-7150 hsa-mir-7161 hsa-mir-744 hsa-mir-761 hsa-mir-762 hsa-mir-765 hsa-mir-7705 hsa-mir-7844 hsa-mir-7851 hsa-mir-7855 hsa-mir-7974 hsa-mir-8055 hsa-mir-8064 hsa-mir-8066 hsa-mir-8072 hsa-mir-8075 hsa-mir-8085
hsa-mir-8086 hsa-mir-877 hsa-mir-922 hsa-mir-92a-1 hsa-mir-939 hsa-mir-940 hsa-mir-941-1 hsa-mir-941-2 hsa-mir-941-3 hsa-mir-941-4 hsa-mir-941-5 hsa-mir-95 hsa-mir-99b
